Gene set: Eplp(WBbt:0006496)
Species: Caenorhabditis elegans
Database: WormEnrichr library Anatomic Associations WormBase 2018
Set type: genes associated with an anatomical structure

Genes (9):
- tlp-1 (Zinc finger protein tlp-1)
- elt-2 (Transcription factor elt-2)
- srh-2 (G protein-coupled receptor;Serpentine Receptor, class H)
- F53H8.3 (Major facilitator superfamily (MFS) profile domain-containing protein)
- unc-32 (V-type proton ATPase 116 kDa subunit a 1)
- pha-4 (Defective pharyngeal development protein 4)
- nhr-79 (Nuclear hormone receptor family member nhr-79;Nuclear receptor domain-containing protein)
- F22B7.9 (uncharacterized protein)
- rsks-1 (Ribosomal protein S6 kinase beta)
